signal recognition particle
Candidozyma auris, Gene Ontology annotations

A complex of protein and RNA which facilitates translocation of proteins across membranes.

Identifier: GO:0048500
Parent terms: is a ribonucleoprotein complex; part of cytoplasm
Child terms with annotated genes: signal recognition particle, endoplasmic reticulum targeting (1)
Aspect: cellular component
Evidence codes: IEA electronic annotation

Genes annotated directly: part of, IEA (9):
CJI97_002423, B9J08_001071, B9J08_001762, CJI97_000302, CJI97_001162, B9J08_001442, CJI97_001535, B9J08_000302, CJI97_003111
